RFX6
Homo sapiens, Harmonizome dataset Pathway Commons Protein-Protein Interactions

regulatory factor X, 6. The nuclear protein encoded by this gene is a member of the regulatory factor X (RFX) family of transcription factors. Studies in mice suggest that this gene is specifically required for the differentiation of islet cells for the production of insulin, but not for the differentiation of pancreatic polypeptide-producing cells. It regulates the transcription factors involved in beta-cell maturation and function, thus, restricting the expression of the beta-cell differentiation and specification genes. Mutations in this gene are associated with Mitchell-Riley syndrome, which is characterized by neonatal diabetes with pancreatic hypoplasia, duodenal and jejunal atresia, and gall bladder agenesis.[provided by RefSeq, Sep 2010] (NCBI Entrez Gene Database, 222546)

Link: http://www.ncbi.nlm.nih.gov/gene/222546
Set type: interacting protein
Association: protein-protein associations from low-throughput or high-throughput protein-protein interaction data
Measurement: association by data aggregation

Genes (15):
ARNT2, CCNK, CYFIP1, DGCR6, DTX2, ESR2, FHL3, KIF1A, LMO3, PITX1, RFX2, RFX3, RIPK3, SNRPB, SS18L1
